Gene set: TG(20:1(11Z)/24:0/20:3n6)
Species: Homo sapiens
Database: Harmonizome dataset HMDB Metabolites of Enzymes
Link: http://www.hmdb.ca/metabolites/HMDB50421
Set type: metabolite
Association: protein-metabolite associations by manual literature curation
Measurement: association by literature curation

Genes (34):
- MOGAT1 (monoacylglycerol O-acyltransferase 1)
- LIPC (lipase C, hepatic type)
- APOC3 (apolipoprotein C3)
- APOA1 (apolipoprotein A1)
- P4HB (prolyl 4-hydroxylase subunit beta)
- LIPE (lipase E, hormone sensitive type)
- APOB (apolipoprotein B)
- LIPF (lipase F, gastric type)
- APOE (apolipoprotein E)
- DGAT2 (diacylglycerol O-acyltransferase 2)
- CES1 (carboxylesterase 1)
- PNLIPRP2 (pancreatic lipase related protein 2 (gene/pseudogene))
- PNPLA3 (patatin like domain 3, 1-acylglycerol-3-phosphate O-acyltransferase)
- PNLIP (pancreatic lipase)
- PLB1 (phospholipase B1)
- SLC27A1 (solute carrier family 27 member 1)
- LPL (lipoprotein lipase)
- CPT1A (carnitine palmitoyltransferase 1A)
- PNPLA4 (patatin like domain 4, phospholipase and triacylglycerol lipase)
- MGLL (monoglyceride lipase)
- MOGAT2 (monoacylglycerol O-acyltransferase 2)
- CPT1B (carnitine palmitoyltransferase 1B)
- APOA4 (apolipoprotein A4)
- MTTP (microsomal triglyceride transfer protein)
- CEL (carboxyl ester lipase)
- DGAT1 (diacylglycerol O-acyltransferase 1)
- LIPA (lipase A, lysosomal acid type)
- MOGAT3 (monoacylglycerol O-acyltransferase 3)
- APOA5 (apolipoprotein A5)
- LIPG (lipase G, endothelial type)
- CPT2 (carnitine palmitoyltransferase 2)
- CETP (cholesteryl ester transfer protein)
- PNLIPRP1 (pancreatic lipase related protein 1)
- CD36 (CD36 molecule (CD36 blood group))
